# GOBP_ESTABLISHMENT_OF_BLOOD_BRAIN_BARRIER

Organism: Homo sapiens
Source: MSigDB 2026.2.Hs, GO biological process

establishment of blood-brain barrier

Members (10):
TNFRSF1A, ADGRA2, ADGRG6, RECK, MXRA8, CLDN3, LSR, MFSD2A, TTPA, FOXP3

Exact source: GO:0060856
